Gene set: GOBP_MRNA_CIS_SPLICING_VIA_SPLICEOSOME
Species: Homo sapiens
Database: MSigDB 2026.2.Hs, GO biological process
Description: mRNA cis splicing, via spliceosome
Exact source: GO:0045292

Members (39):
PRPF8, SNRPC, NCBP2L, CLNS1A, SRSF12, SRSF1, CWC15, PSIP1, CCDC12, SF3B1, SNRNP200, DCPS, BCAS2, RBM17, PRP4K, YJU2, CACTIN, SYF2, SFSWAP, SF3A3, CWC22, YJU2B, SLU7, RBM22, WBP4,
C9orf78, SF1, AAR2, PRPF40B, WEE2-AS1, DDX23, TAF12-DT, NCBP2, SDE2, SF3A1, PRPF4, PRPF39, PRPF40A, SART1
